GO term: platelet-derived growth factor beta-receptor activity
Species: Sus scrofa
Database: Gene Ontology annotations
Description: Combining with platelet-derived growth factor isoform PDGF-BB or PDGF-AB to initiate a change in cell activity.
Identifier: GO:0005019
Synonyms: PDGF beta-receptor activity
Parent terms: is a platelet-derived growth factor receptor activity
Aspect: molecular function
Evidence codes: IBA biological aspect of ancestor; IEA electronic annotation

Genes annotated directly (1):
- PDGFRB (platelet derived growth factor receptor beta): enables, IEA; IBA
